Organism: Drosophila melanogaster
Source: Alliance of Genome Resources disease annotations
Evidence codes: IEA electronic annotation

Associated genes (1):
- Catsup (Catecholamines up): implicated via orthology, IEA based on SLC39A7 (Hsa)

Disease: agammaglobulinemia 9
An agammaglobulinemia that is characterized by recurrent bacterial infections associated with agammaglobulinemia and absence of circulating B cells and that has material basis in homozygous or compound heterozygous mutation in the SLC39A7 gene on chromosome 6p21.
Identifier: DOID:0081141
Synonyms: Agammaglobulinemia 9, Autosomal Recessive; agammaglobulinemia, autosomal recessive, due to SLC39A7 defect; AGM9; SLC39A7-RELATED CONDITION
Parent terms: is a autosomal recessive disease; is a agammaglobulinemia
